Relations of Homo sapiens SNORA80A in curated interaction databases, through Pathway Commons

SNORA80A interacts with SIRT7 (BioGRID) [PMID 26867678].